Organism: Homo sapiens
Source: miEAA, miRPathDB GO Biological process mature

microRNAs (2):
hsa-miR-205-5p, hsa-miR-378a-3p

microRNA set: regulation of histone deacetylase activity
